Organism: Gallus gallus
Source: miRDB v6.0
Method: targets predicted by MirTarget, scored from 50 to 100; a score above 80 is most likely real

Predicted targets, score 80 to 90 (55):
ZNF212 SP4 TCTN1 PANX1 RNF103 INVS SLC25A14 LEF1 UEVLD IGDCC3 NT5DC1 RASSF5 STAG1 EYA4 KCNJ6 TNR NFASC PIPOX PANX2 CPS1 STXBP5 PDE10A DDC PPP1R17 NCAM1
RNF216 BRF1 VIM TCF3 NKIRAS2 RSPO4 XKR6 PAN3 MIA2 DHRS11 DACH1 ZDHHC2 SLC6A6 SLC1A1 VASH2 PITPNC1 UBXN10 CA5A KIF21B RNF43 SEPTIN8 EPM2A TP53INP2 CSMD2 TOMM70
NFE2L1 AGAP1 TMEM221 CLOCK GLP2R

Predicted targets, score 90 to 100 (11):
- RAD51B (RAD51 paralog B)
- FUBP1 (far upstream element binding protein 1)
- DAGLA (diacylglycerol lipase alpha)
- CDHR2 (cadherin related family member 2)
- FOXB1 (forkhead box B1)
- NMNAT2 (nicotinamide nucleotide adenylyltransferase 2)
- CERS1 (ceramide synthase 1)
- ERBB4 (erb-b2 receptor tyrosine kinase 4)
- SLC7A14 (solute carrier family 7 member 14)
- RETREG3 (reticulophagy regulator family member 3)
- FBXO11 (F-box protein 11)

Transcript models since retired from RefSeq, score 80 or more (59):
- XM_004935144
- XM_004935734
- XM_004935737
- XM_004935738
- XM_004936967
- XM_004937506
- XM_004941066
- XM_015273121
- XM_015275365
- XM_015275434
- XM_015275435
- XM_015278741
- XM_015278744
- XM_015278750
- XM_015278755
- XM_015278762
- XM_015281183
- XM_015283456
- XM_015284016
- XM_015284022
- XM_015284023
- XM_015284024
- XM_015284025
- XM_015284027
- XM_015284028
- XM_015284029
- XM_015284030
- XM_015284031
- XM_015284032
- XM_015284033
- XM_015284034
- XM_015284035
- XM_015284037
- XM_015284038
- XM_015284039
- XM_015284040
- XM_015284041
- XM_015284042
- XM_015284043
- XM_015289177
- XM_015289655
- XM_015290241
- XM_015291448
- XM_015291449
- XM_015291450
- XM_015296946
- XM_015296998
- XM_015296999
- XM_015298033
- XM_015298034
- XM_015298035
- XM_015298036
- XM_015298037
- XM_015298038
- XM_015298040
- XM_015298041
- XM_015298043
- XM_416397
- XM_419735

microRNA: gga-miR-6641-3p
